Organism: Homo sapiens
Source: Harmonizome dataset CTD Gene-Chemical Interactions
Set type: chemical
Association: gene-chemical associations by manual literature curation
Measurement: association by literature curation

Genes (20):
NQO1 CDKN1A GSTM1 CRP ESR1 HMOX1 PPARG CASP3 SOD1 CCND1 TNF NFE2L2 CCNE1 CAT CDKN2A ALB CASP9 PTGS2 PCNA CDKN1B

Gene set: gamma-Tocopherol
A tocopherol in which the chroman-6-ol core is substituted by methyl groups at positions 7 and 8. It is found particularly in maize (corn) oil and soya bean (soybean) oils. (Chemical Entities of Biological Interest Ontology, CHEBI_18185)
Link: http://ctdbase.org/detail.go?type=chem&acc=D024504
